Gene list: PMC7968933 F2
Species: Homo sapiens
Database: Enrichr library PFOCR Pathways 2023
Study: PMC7968933
Set type: genes read from a pathway figure of a published paper
Resource: https://pfocr.wikipathways.org/

Genes (10):
- ANXA1 (annexin A1)
- VCAM1 (vascular cell adhesion molecule 1)
- TIMP1 (TIMP metallopeptidase inhibitor 1)
- CCR2 (C-C motif chemokine receptor 2)
- ROCK2 (Rho associated coiled-coil containing protein kinase 2)
- TIMP2 (TIMP metallopeptidase inhibitor 2)
- ICAM1 (intercellular adhesion molecule 1)
- CDH5 (cadherin 5)
- CAMP (cathelicidin antimicrobial peptide)
- SP1 (Sp1 transcription factor)
